ichthyosis
Drosophila melanogaster, Alliance of Genome Resources disease annotations

A skin disease characterized by drying and scaling of skin with the accumulation of thick scales and cracks that may be painful or bleed.

Identifier: DOID:1697
Synonyms: ichthyoses; non-syndromic ichthyosis; xeroderma; xerodermas
Parent terms: is a keratosis; is a Skin Abnormalities; is a Infant, Newborn, Diseases
Child terms with annotated genes: Stormorken syndrome (2); autosomal recessive congenital ichthyosis (29); Neu-Laxova syndrome 1 (1); keratosis pilaris atrophicans (3); photosensitive trichothiodystrophy 1 (1); CHIME syndrome (1); Sjogren-Larsson syndrome (2); X-linked ichthyosis (1); ichthyosis vulgaris (1); epidermolytic hyperkeratosis (1); IFAP Syndrome (1)
Evidence codes: IEA electronic annotation

Associated genes (24):
- bond (james bond): implicated via orthology, IEA based on ELOVL1 (Hsa)
- CG16904 (uncharacterized protein): implicated via orthology, IEA based on ELOVL1 (Hsa)
- CG17821 (uncharacterized protein): implicated via orthology, IEA based on ELOVL1 (Hsa)
- CG18609 (uncharacterized protein): implicated via orthology, IEA based on ELOVL1 (Hsa)
- CG30008 (uncharacterized protein): implicated via orthology, IEA based on ELOVL1 (Hsa)
- CG31141 (uncharacterized protein): implicated via orthology, IEA based on ELOVL1 (Hsa)
- CG31522 (uncharacterized protein): implicated via orthology, IEA based on ELOVL1 (Hsa)
- CG31523 (uncharacterized protein): implicated via orthology, IEA based on ELOVL1 (Hsa)
- CG31954 (uncharacterized protein): implicated via orthology, IEA based on KLK11 (Hsa)
- CG32808 (uncharacterized protein): implicated via orthology, IEA based on KLK11 (Hsa)
- CG33110 (uncharacterized protein): implicated via orthology, IEA based on ELOVL1 (Hsa)
- CG5326 (uncharacterized protein): implicated via orthology, IEA based on ELOVL1 (Hsa)
- CG6660 (uncharacterized protein): implicated via orthology, IEA based on ELOVL1 (Hsa)
- CG8299 (uncharacterized protein): implicated via orthology, IEA based on KLK11 (Hsa)
- CG8534 (uncharacterized protein): implicated via orthology, IEA based on ELOVL1 (Hsa)
- CG9458 (uncharacterized protein): implicated via orthology, IEA based on ELOVL1 (Hsa)
- CG9459 (uncharacterized protein): implicated via orthology, IEA based on ELOVL1 (Hsa)
- eloF (elongase F): implicated via orthology, IEA based on ELOVL1 (Hsa)
- Elovl7 (ELOVL fatty acid elongase 7): implicated via orthology, IEA based on ELOVL1 (Hsa)
- Fatp1 (Fatty acid transport protein 1): implicated via orthology, IEA based on SLC27A4 (Hsa)
- Fatp3 (Fatty acid transport protein 3): implicated via orthology, IEA based on SLC27A4 (Hsa)
- puml (pummelig): implicated via orthology, IEA based on ICT1 (Sce)
- sit (stuck in traffic): implicated via orthology, IEA based on ELOVL1 (Hsa)
- Try29F (Trypsin 29F): implicated via orthology, IEA based on KLK11 (Hsa)

Further genes annotated to more specific terms (37):
Lip3, dob, Aldh-III, spict, CG32354, Lip4, Np, Tg, PIG-A, Xpd, bmm, Stim, CG31871, Decay, FoxP, Orai, Gba1a, S2P, osy, schlank, CG8888, St1, Gnpnat, Sb, LRP1,
ldd, CG7329, CG18301, CG6287, Gba1b, CG31089, LBR, Acsl, arm, St3, CG8093, PIG-L
